Organism: Homo sapiens
Source: Harmonizome dataset Pathway Commons Protein-Protein Interactions
Set type: interacting protein
Association: protein-protein associations from low-throughput or high-throughput protein-protein interaction data
Measurement: association by data aggregation

Genes (327):
ABL1, ACACA, ACACB, ACTB, ACTR1A, ALB, ALYREF, ANAPC10, ANXA2, AP3B1, APP, ARCN1, ARL1, ARL8B, ASF1A, ASH2L, ATXN2L, AURKB, BACH1, BAG2, BCAS2, BCL7C, BET1, C1orf35, C1QBP,
CAD, CALM1, CAMSAP3, CAPZA1, CAPZB, CCDC59, CCT2, CCT3, CCT4, CCT5, CCT6A, CCT7, CCT8, CDC23, CDC42, CDCA4, CDK2, CELF2, CEP55, CFL1, CHAF1A, CLASP1, CNOT12, COA5, COL1A1,
COX5B, CPSF6, CSE1L, CTPS1, CUL2, DAZAP1, DCD, DDX17, DDX21, DDX3X, DDX6, DES, DMAP1, DNAJA2, DNAJC9, DSG1, DSP, DYNLL1, DYNLL2, ECH1, EEF1A1, EEF1A2, EEF1B2, ELAVL1, ESS2,
FIP1L1, FIS1, FLYWCH1, GATAD2A, GCN1, GFAP, GIPC1, GNL3L, GRPEL1, GSTP1, GTSE1, H1-3, H1-4, HCFC1, HCFC2, HEY1, HIKESHI, HMGB1, HMMR, HNRNPA1, HNRNPA2B1, HNRNPF, HNRNPH1, HNRNPK, HNRNPL,
HNRNPU, HOXA9, HOXB9, HOXC8, HOXC9, HSP90AA1, HSPA1B, HSPA5, HSPA8, HSPA9, HSPD1, IER3IP1, IER5, IPO5, IQGAP1, IRS4, JUN, JUP, KLF16, KPNB1, KRT1, KRT10, KRT14, KRT16, KRT2,
KRT31, KRT32, KRT33B, KRT5, KRT6A, KRT6B, KRT78, KRT81, KRT85, KRT9, LDHB, LENG1, LSM12, LSM14A, LSM2, MAP7, MAP7D2, MARCKS, MARK2, MATR3, MAZ, MCCC1, MCCC2, MCM5, MED30,
MED8, MKI67, MRPL12, MRPS27, MSANTD4, MSX1, MTREX, MYH10, MYL12A, MYL6, MYO9A, MZT2B, NACA, NCOR1, NEFM, NME2, NUDT5, NUFIP2, NUP155, NUP50, OGT, PABPC1, PAXIP1, PC, PCCA,
PCCB, PCMT1, PDCD6, PDCD7, PLS3, POLR2A, PPIL1, PPME1, PPP2CA, PPP2CB, PPP2R1A, PPP2R1B, PPP2R2B, PPP2R2D, PPP4C, PRC1, PRDX1, PRDX3, PRDX4, PRMT1, PRPF19, PRPF31, PRPF40A, PRSS1, PSD4,
PTBP3, PTK2B, R3HCC1, RAB10, RAB1A, RAB23, RAB8B, RABAC1, RAC3, RAE1, RAN, RBFOX2, RBM25, RBM39, RBM7, RBMXL1, RCBTB1, RECQL4, RER1, RNPC3, RPL11, RPL12, RPL14, RPL17, RPL19,
RPL21, RPL23, RPL24, RPL30, RPL35A, RPL38, RPL4, RPL6, RPL7A, RPLP0, RPLP1, RPLP2, RPRD1A, RPS10, RPS11, RPS14, RPS19BP1, RPS23, RPS27, RPS27L, RPS28, RPS4X, RPS6, RPS7, RPS8,
S100A7, S100A8, S100A9, SACK1D, SEC16A, SEC24B, SEPTIN9, SERBP1, SERPINE1, SERTAD4, SF3B5, SGO2, SIK2, SKA1, SKA2, SMARCA5, SMARCB1, SMC4, SNAP29, SNRNP35, SNRPA, SNRPE, SNX3, SPC24, SRI,
SRP19, SS18L1, SSBP1, SSRP1, SUGP2, SUMO2, TAF15, TARDBP, TCP1, TERF2, TF, TFCP2, THOC2, TIA1, TIMM44, TMED10, TMPO, TNPO1, TNPO2, TNRC6C, TOPBP1, TP53, TRIM28, TRIM33, TRIP11,
TUBA1A, TUBA1B, TUBA1C, TUBB, TUBB4B, TUFM, TXN, UBA52, UBC, UPF1, UPF2, VAT1, VIM, WDR41, WDR48, XPO1, XPO5, YBX1, YIPF1, YKT6, YWHAE, ZBTB21, ZC3HAV1, ZCCHC8, ZDHHC17,
ZMAT5, ZNF768

Gene set: SKA3
spindle and kinetochore associated complex subunit 3. This gene encodes a component of the spindle and kinetochore-associated protein complex that regulates microtubule attachment to the kinetochores during mitosis. The encoded protein localizes to the outer kinetechore and may be required for normal chromosome segregation and cell division. Alternative splicing results in multiple transcript variants. [provided by RefSeq, Oct 2009] (NCBI Entrez Gene Database, 221150)
Link: http://www.ncbi.nlm.nih.gov/gene/221150
